Kinase: TNIK (TRAF2 and NCK interacting kinase)
Species: Homo sapiens
Database: KEA3, The Kinase Library library
Content: substrates predicted from peptide-array kinase motifs

Predicted substrates (844):
AAK1, AANAT, AATF, ABCC4, ABI1, ABI2, ABLIM1, ACAP1, ACD, ACIN1, ACTN1, ACTN2, ACTN3, ACTN4, ADAM10, ADAR, ADCY2, ADD1, ADD2, ADD3, ADRA2A, AEBP2, AFAP1, AFAP1L1, AFDN,
AFF1, AGAP3, AGMO, AGPS, AHNAK, AHR, AIP, AK2, AKAP12, AKAP5, AKAP6, AKT1S1, ALDOA, ALDOB, ALDOC, ALYREF, AMOT, AMOTL2, ANAPC1, ANKS4B, ANXA1, ANXA6, AP2B1, APC, APLP2,
APTX, ARAP3, ARHGAP11A, ARHGAP17, ARHGAP18, ARHGAP21, ARHGAP25, ARHGAP35, ARHGAP45, ARHGEF26, ARMC1, ARVCF, ASAP1, ASIC1, ASIC2, ASXL2, ATF6, ATP7A, ATP8B1, ATP8B2, ATXN2L, ATXN7, ATXN7L3, AURKB, BAG6,
BAIAP2, BAIAP2L1, BANK1, BCAR3, BCCIP, BCLAF1, BIN1, BIN2, BIVM-ERCC5, BORA, BRAF, BRAT1, BRD2, BTBD7, BTK, CACNA1B, CAMSAP2, CAPN1, CAPZB, CARD9, CARMIL1, CASKIN1, CASKIN2, CASP3, CASR,
CASS4, CBARP, CBL, CBX3, CCDC124, CCDC6, CCDC8, CCDC85C, CCDC88A, CCM2L, CCN1, CCNY, CCT6A, CD226, CDCA3, CDK11A, CDK11B, CDK16, CDK17, CDK5, CDR2L, CENPK, CEP135, CEP170, CEP170B,
CEP192, CEP41, CEP43, CEP72, CFAP410, CFAP45, CGN, CHD1, CHD1L, CHEK2, CHP1, CIC, CKAP5, CLASP1, CLCN1, CLDN18, CLIP1, CLK2, CNOT12, COBLL1, COL17A1, COPS7A, CORO1A, CORO1B, CPOX,
CPSF7, CRACDL, CREBBP, CSNK1D, CSNK1E, CSNK2B, CTNNAL1, CTNND1, CTPS1, CTTNBP2NL, CYBA, CYFIP1, CYP2E1, CYTH2, CYTH3, CYTIP, DAB2IP, DAPK3, DAPP1, DARS1, DCAF1, DCBLD1, DCBLD2, DCLRE1C, DDX17,
DDX27, DDX5, DEF6, DEK, DENND1A, DGAT1, DGKG, DIAPH2, DIP2A, DIP2B, DIP2C, DKC1, DLG5, DMAP1, DNM3, DOCK10, DOCK2, DOCK5, DOCK7, DPF3, DPYSL2, DRD2, DSP, DVL3, DYNC1H1,
E4F1, EAPP, ECE1, ECT2, EDC4, EFCAB14, EGFR, EHD2, EHD4, EIF2AK2, EIF2AK4, EIF2S2, EIF4A3, EIF4E, EIF4G1, ELF1, ELFN1, ELMO2, EMC2, ENAH, ENTR1, EPB41L2, EPRS1, EPS8, EPS8L1,
EPS8L2, ERBB2, ERBB4, ERBIN, ERCC5, ERCC6L, EVA1B, EVI2A, EXOC1, EZH2, EZR, F11R, FAM111B, FAM117B, FAM171A1, FAM178B, FBXW7, FCER1G, FCGR2A, FEN1, FGD3, FGF1, FGG, FHDC1, FHOD1,
FLII, FLNA, FLOT1, FMNL2, FNBP1, FOXA2, FOXG1, FRAS1, FRK, FRMD4B, FRYL, FSCN1, FTSJ1, FXN, FXYD1, GABBR1, GARRE1, GCLM, GCN1, GIMAP1-GIMAP5, GIPC1, GIPC3, GIT1, GIT2, GMIP,
GMPR2, GMPS, GPATCH11, GPKOW, GPR37, GPRC5B, GRIA1, GSDME, GSTO1, H1-1, H1-2, H1-4, H1-5, H3-3A, H3-3B, H3-4, H3-7, H3C1, H3C10, H3C11, H3C12, H3C13, H3C14, H3C15, H3C2,
H3C3, H3C4, H3C6, H3C7, H3C8, HABP4, HASPIN, HAUS8, HCN2, HDAC5, HECTD1, HERC2, HEXIM1, HIVEP1, HNF4A, HNRNPA1, HNRNPA1L2, HNRNPA3, HNRNPF, HNRNPK, HNRNPL, HOXA9, HPSE, HRH1, HSP90AB1,
HSPA5, HSPB1, HSPB8, IDH2, IFI16, IFRD1, IKZF1, IKZF3, IL2RA, ILF3, ILK, INCENP, INF2, INSR, IQGAP1, IRF3, IRS1, IRS4, ITCH, ITGB4, JADE3, JPH1, JUN, JUNB, JUND,
JUP, KCNA5, KCNH2, KCNJ12, KCNJ8, KCNK12, KCNN4, KCNQ1, KCNQ2, KCNQ3, KDM1A, KHDRBS1, KIAA0930, KIAA1217, KIAA1549L, KIAA1671, KIF13A, KIF14, KIF2C, KIF3A, KIFC1, KLF10, KLF2, KLF4, KMT2A,
KMT2B, KRIT1, KSR1, KTN1, LARP1, LDB3, LIG3, LIMK2, LIMS1, LIX1L, LMNA, LPP, LRCH1, LRCH2, LRRC8D, LRRFIP1, LSG1, LSM6, LUC7L2, MACF1, MAFG, MAP2, MAP3K11, MAP3K21, MAP3K3,
MAP3K5, MAP3K7, MAP4K1, MAP4K2, MAP4K3, MAP7, MAP7D1, MAP7D3, MAPK15, MAPKAP1, MARCKS, MARCKSL1, MARS1, MARVELD2, MB, MBP, MCTP2, MCTS1, MDM4, MED29, MEPCE, METAP2, MICAL1, MICALL1, MINK1,
MKI67, MMP14, MOB1A, MOB1B, MOB3A, MORC3, MPHOSPH6, MPHOSPH9, MPIG6B, MPRIP, MSH6, MSL2, MSL3, MSL3B, MSN, MSX2, MTCL1, MTCL2, MTMR10, MTSS1, MTSS2, MUC1, MYH1, MYH13, MYH14,
MYH2, MYH3, MYH7, MYH8, MYH9, MYL9, MYO10, MYO18A, MYO1G, MYO3A, MYOD1, NAP1L4, NAV1, NAV2, NCAPH, NCF4, NCKAP5, NCKAP5L, NEB, NEO1, NES, NF2, NFKB2, NHERF1, NHSL1,
NHSL3, NIFK, NLGN4X, NOLC1, NONO, NOP2, NOP56, NOTCH2, NOXO1, NPR1, NRF1, NSD1, NSD2, NSFL1C, NUCLEOLIN, NUFIP2, NUMA1, NUMB, NUMBL, NUP133, NUP153, NUP35, NUP93, OBI1, OBSCN,
ORC2, OSBPL9, OTUD7B, PA2G4, PACSIN2, PAK2, PAK4, PAK6, PALM2AKAP2, PAPSS2, PARD3, PARD6A, PARD6B, PARD6G, PARP4, PARVA, PARVB, PATJ, PATZ1, PAWR, PDCD11, PDGFRA, PDK1, PDLIM5, PEBP1,
PEG3, PELI1, PFKFB2, PFKP, PGK1, PGK2, PHACTR4, PHF2, PHF8, PHIP, PHLDB2, PHLPP1, PI4KA, PINK1, PIP4K2A, PKD2, PKMYT1, PKP1, PKP2, PKP3, PKP4, PLA2G4A, PLD1, PLD2, PLEC,
PLEKHA5, PLEKHA6, PLEKHA7, PLEKHG1, PLEKHH1, PLXNB1, PNP, POF1B, POLD2, POLR1G, POM121C, PPFIA1, PPFIBP1, PPFIBP2, PPM1H, PPP1R11, PPP1R13B, PPP1R13L, PRAG1, PRAM1, PRDM2, PRDX1, PRICKLE1, PRKAR2B, PRKCD,
PRKDC, PRP4K, PRPF31, PRPF40A, PRR15, PRR5L, PRRC2A, PRRC2B, PTGDR2, PTP4A1, PTP4A2, PTPN12, PTPN14, PTPN18, PTPN6, PTTG1, PUM1, PUM2, PYGO2, PYM1, RAB11FIP1, RAB23, RAB3GAP1, RAB40C, RAB44,
RAB7A, RAB8A, RAB8B, RABGEF1, RACGAP1, RACK1, RAF1, RAI14, RALA, RANGAP1, RAP1GAP, RAPH1, RASA1, RASAL3, RASGEF1A, RASGRP3, RASSF1, RASSF8, RB1, RBM25, RBMX, RBMXL1, RCC2, RDX, REEP3,
RELB, REPS1, RET, RIC3, RICTOR, RIF1, RING1, RIPK3, RNF217, RNPS1, RPL15, RPL3, RPL4, RPL7, RPP38, RPS14, RPS20, RPS6KC1, RRAD, RRAS, RRP1B, RUSC2, S1PR1, SAC3D1, SACK1B,
SACK1F, SAMD14, SAMSN1, SAPCD2, SCAMP4, SCARF2, SCN1A, SCNM1, SCYL1, SEC62, SEPTIN7, SETD1A, SH2D4B, SH3KBP1, SH3RF2, SHC1, SHKBP1, SHOC2, SIPA1L3, SKP2, SLC12A5, SLC12A7, SLC1A3, SLC20A2, SLC25A11,
SLC25A3, SLC30A1, SLC39A10, SLC39A7, SLC44A2, SLC45A4, SLC4A1AP, SLC4A4, SLC6A3, SLC6A4, SLK, SMAD4, SMAP1, SMCR8, SMN1, SMN2, SNAPIN, SNRK, SOCS6, SORBS2, SP1, SPEN, SPRY2, SPTBN1, SRC,
SRCAP, SRGAP2, SRI, SRRM1, SRRM2, SRSF2, SRSF4, SRSF7, SSH2, STK10, STK24, STK26, STK3, STK38, STK38L, STK4, STX4, STYX, SUPT16H, SYBU, SYDE1, SYK, SYNE4, SYNRG, SYT6,
TACC2, TACC3, TADA3, TAMALIN, TANC1, TAOK1, TAOK2, TARS1, TBC1D3, TBC1D4, TBC1D5, TCF3, TCOF1, TCP11L1, TGM1, TIAM2, TICRR, TIRAP, TJP1, TJP2, TJP3, TLN1, TLN2, TLX3, TMEM169,
TMEM237, TMEM245, TMPO, TMUB1, TNFRSF1A, TNIK, TNK1, TNNI1, TNNI3, TNS1, TNS2, TOR4A, TP53, TPD52L2, TRA2B, TRIO, TRIOBP, TRIP12, TRMO, TRPA1, TRPC1, TRPM7, TRPV4, TRPV6, TSN,
TTC7A, TTF1, TTI2, TTK, TTN, TUBA1A, TUBA1B, TUBA1C, TUBA3C, TUBA3D, TUBA3E, TUT7, UBAP2L, UBASH3B, UBE2E1, UBE2O, UFD1, UNK, USP14, USP15, USP32, USP43, USP54, USP6, UTP15,
UTP25, VDAC1, VDAC2, VDAC3, VDR, VHL, VIM, VIRMA, VPS37B, VRK1, VRK2, VRK3, WASHC2A, WASHC2C, WDR11, WIPF2, WNK1, WWC3, YBX3, ZBTB48, ZC3H13, ZC3H18, ZCCHC17, ZDHHC18, ZDHHC8,
ZFYVE26, ZIC1, ZIC2, ZIC5, ZNF143, ZNF148, ZNF24, ZNF264, ZNF316, ZNF318, ZNF460, ZNF587, ZNF592, ZNF668, ZNF687, ZNF691, ZNF771, ZNF805, ZRSR2
